Organism: Sus scrofa
Source: Gene Ontology annotations
Aspect: biological process
Evidence codes: IBA biological aspect of ancestor; IEA electronic annotation; IMP mutant phenotype

Genes annotated directly (4):
- ADORA1 (adenosine A1 receptor): acts upstream of or within, IMP PMID:24309216
- EDNRA (endothelin receptor type A): involved in, IEA; IBA
- EDNRB (endothelin receptor type B): involved in, IEA; IBA
- OLR1 (oxidized low density lipoprotein receptor 1): acts upstream of or within, IMP PMID:24141169

Genes annotated directly: involved in, IEA (7):
HTR7, EDN2, HTR1D, HTR1B, BDKRB2, EDN1, HTR2B

Further genes annotated to more specific terms (2):
EDN3, MYL9

GO term: vasoconstriction
A decrease in the diameter of blood vessels, especially arteries, due to constriction of smooth muscle cells that line the vessels, and usually causing an increase in blood pressure.
Identifier: GO:0042310
Synonyms: negative regulation of blood vessel size
Parent terms: is a blood vessel diameter maintenance
Child terms with annotated genes: vascular associated smooth muscle contraction (6)
